# ZTTK syndrome

Organism: Caenorhabditis elegans
Source: Alliance of Genome Resources disease annotations
Evidence codes: IEA electronic annotation

A syndrome characterized by delayed psychomotor development and intellectual disability that has material basis in heterozygous mutation in the SON gene on chromosome 21q22.

Associated genes (1):
- D1037.1 (Protein SON): implicated via orthology, IEA based on SON (Hsa), Son (Mmu)

Identifier: DOID:0060953
Synonyms: SON-RELATED CONDITION; Zhu-Tokita-Takenouchi-Kim syndrome; ZTTK MULTIPLE CONGENITAL ANOMALIES-MENTAL RETARDATION SYNDROME; ZTTKS
Parent terms: is a autosomal dominant disease; is a intellectual disability; is a syndrome; is a Musculoskeletal Abnormalities; is a Multiple Abnormalities; is a Psychomotor Disorders
